GO term: tRNA binding
Species: Drosophila melanogaster
Database: Gene Ontology annotations
Description: Binding to a transfer RNA.
Identifier: GO:0000049
Parent terms: is a RNA binding
Child terms with annotated genes: methionyl-initiator methionine tRNA binding (1)
Aspect: molecular function
Evidence codes: IBA biological aspect of ancestor; IDA direct assay; IEA electronic annotation; IMP mutant phenotype; ISS sequence or structural similarity; NAS non-traceable author statement

Genes annotated directly (13):
- arx (asterix): enables, IDA PMID:33789107
- CG2100 (uncharacterized protein): enables, ISS; IBA
- CG33172 (uncharacterized protein): enables, ISS
- CG4884 (uncharacterized protein): enables, ISS
- Clbn (Caliban): enables, IDA PMID:31378462; IBA
- Ctu1 (Cytosolic thiouridylase subunit 1): enables, IEA; ISS; IBA
- CysRS (Cysteinyl-tRNA synthetase): enables, ISS
- eIF2gamma (eukaryotic translation initiation factor 2 subunit gamma): contributes to, IBA | enables, IEA
- Elp5 (Elongator complex protein 5): contributes to, IBA
- Mt2 (Methyltransferase 2): enables, IMP PMID:29444437
- PheRS-m (Phenylalanyl-tRNA synthetase, mitochondrial): enables, IEA; ISS
- SecS (Sec synthetase): enables, IBA; IEA
- Slimp (Seryl-tRNA synthetase-like insect mitochondrial protein): enables, IDA PMID:20870726; IBA

Genes annotated directly: enables, IBA (12):
- Elp1 (Elongator complex protein 1)
- CG4611 (uncharacterized protein)
- Tcs1 (Threonyl-carbamoyl synthesis 1)
- CG17807 (uncharacterized protein)
- fid (fire dancer)
- SerRS (Seryl-tRNA synthetase)
- Pstk (Phosphoseryl tRNA kinase)
- rswl (roswell)
- LysRS (Lysyl-tRNA synthetase)
- CG8097 (uncharacterized protein)
- SerRS-m (Seryl-tRNA synthetase, mitochondrial)
- CG14618 (uncharacterized protein)

Genes annotated directly: enables, IEA (11):
AIMP1, alpha-PheRS, CG1074, CG4045, Ctu2, Dus2, eIF2A, GluRS-m, IleRS, IleRS-m, TyrRS

Complexes and other annotated entities (4):
- CG4045 (uncharacterized protein)
- Elongator holoenzyme complex: enables, NAS PMID:36302967
- Mitochondrial ribonuclease P complex: enables, NAS PMID:27131785
- Nucleolar ribonuclease P complex: enables, NAS PMID:31287870
